GO term: 3'(2'),5'-bisphosphate nucleotidase activity
Species: Homo sapiens
Database: Gene Ontology annotations
Description: Catalysis of the reaction: adenosine 3',5'-bisphosphate + H2O = adenosine 5'-phosphate + phosphate.
Identifier: GO:0008441
Synonyms: 3'(2'),5' bisphosphate nucleotidase activity
Parent terms: is a nucleotidase activity
Aspect: molecular function
Evidence codes: EXP inferred from experiment; IBA biological aspect of ancestor; IEA electronic annotation; ISS sequence or structural similarity; TAS traceable author statement

Genes annotated directly (2):
- BPNT1 (3'(2'), 5'-bisphosphate nucleotidase 1): enables, TAS PMID:10224133; EXP PMID:10675562; TAS; IEA; 1 more
- BPNT2 (3'(2'), 5'-bisphosphate nucleotidase 2): enables, IEA; ISS
